establishment or maintenance of bipolar cell polarity
Schizosaccharomyces pombe, Gene Ontology annotations

Any cellular process that results in the specification, formation or maintenance of a bipolar intracellular organization or cell growth patterns.

Identifier: GO:0061245
Parent terms: is a establishment or maintenance of cell polarity
Child terms with annotated genes: establishment or maintenance of bipolar cell polarity regulating cell shape (1)
Aspect: biological process
Evidence codes: EXP inferred from experiment; IBA biological aspect of ancestor; IDA direct assay; IGI genetic interaction; IMP mutant phenotype; NAS non-traceable author statement

Genes annotated directly (12):
- pom1 (DYRK family cell polarity protein kinase Pom1): involved in, IGI with scd1 PMID:29930085
- gef1 (RhoGEF for Cdc42 (Gef1)): involved in, IGI with scd1 PMID:29930085
- rgf1 (RhoGEF family guanine nucleotide exchange factor Rgf1): involved in, EXP PMID:39509469
- rax2 (cell polarity factor Rax2): involved in, IMP PMID:17085965; IBA
- fic1 (contractile ring-membrane anchor Fic1): involved in, IDA PMID:32878942
- scd1 (RhoGEF Scd1): involved in, IGI with rga4 PMID:29930085
- mod5 (Tea1-anchoring protein Mod5): involved in, IMP PMID:12789340
- for3 (formin For3): involved in, IMP PMID:11696322
- tea3 (cell end marker Tea3): involved in, IMP PMID:12007420; IBA
- tea4 (tip elongation aberrant protein Tea4): involved in, IMP PMID:15936270; IMP PMID:26525038; IGI with scd1 PMID:29930085; NAS PMID:39156640
- rga4 (Rho-type GTPase-activating protein Rga4): involved in, IGI with scd1 PMID:29930085
- tea1 (cell end marker Tea1): involved in, IMP PMID:12007420; IMP PMID:15936270; IMP PMID:26525038; IGI with scd1 PMID:29930085; 3 more

Complexes and other annotated entities (1):
- Tea1-Tea4 signaling complex: involved in, NAS PMID:39156640

Further genes annotated to more specific terms (1):
skb1
